Organism: Candidozyma auris
Source: Gene Ontology annotations
Aspect: cellular component
Evidence codes: IEA electronic annotation

Genes annotated directly: part of, IEA (7):
CJI97_004898, B9J08_004731, CJI97_004340, CJI97_001657, CJI97_004720, B9J08_000206, CJI97_000209

GO term: COPII vesicle coat
One of two multimeric complexes that forms a membrane vesicle coat. COPII is best characterized in S. cerevisiae, where the subunits are called Sar1p, Sec13p, Sec31p, Sec23p, and Sec24p. Vesicles with COPII coats are found associated with endoplasmic reticulum (ER) membranes at steady state.
Identifier: GO:0030127
Parent terms: is a vesicle coat; part of ER to Golgi transport vesicle membrane
